GO term: establishment of blood-retinal barrier
Species: Rattus norvegicus
Database: Gene Ontology annotations
Description: Establishment of the barrier between the blood and the retina. The blood-retinal barrier is located at two levels, forming an outer barrier in the retinal pigment epithelium and an inner barrier in the endothelial membrane of the retinal vessels. Both these membranes have tight junctions of the 'nonleaky' type.
Identifier: GO:1990963
Synonyms: establishment of blood-retina barrier
Parent terms: is a cell development
Aspect: biological process
Evidence codes: IEA electronic annotation; IMP mutant phenotype; ISO sequence orthology

Genes annotated directly (6):
- Abcb1a (ATP binding cassette subfamily B member 1A): involved in, IMP PMID:24985475
- Cldn5 (claudin 5): involved in, IEA; ISO
- Ctnnb1 (catenin beta 1): acts upstream of or within, ISO
- Lrp5 (LDL receptor related protein 5): acts upstream of or within, ISO | involved in, IEA
- Lrp6 (LDL receptor related protein 6): acts upstream of or within, ISO | involved in, IEA
- Ndp (norrin cystine knot growth factor NDP): acts upstream of or within, ISO

Shown not to apply (1):
- Mfsd2a (MFSD2 lysolipid transporter A, lysophospholipid): involved in, ISO
